Organism: Homo sapiens
Source: Enrichr library Rare Diseases AutoRIF ARCHS4 Predictions
Set type: genes associated with a disease
Resource: https://amp.pharm.mssm.edu/geneshot/

Genes (200):
PRKDC, FBRSL1, SMARCD1, EEF2, MTOR, TRIO, SMARCA4, RAI1, ARVCF, JRK, PTBP1, HUWE1, CAPN15, DOT1L, ILF3, KPNB1, MTCL2, UBE2M, EP400, RAC3, WIZ, LMNB1, TNRC18, PPP5C, MTA1,
CHD4, ACIN1, CCDC85C, BAG6, EIF4G1, UBE2S, BRD2, ALYREF, RBM15B, HCFC1, MEGF8, GCN1, RPTOR, ZNF768, FSCN1, EXTL3, GATAD2A, SBF1, CARM1, GTF3C1, PTMS, ATAD3A, ZFTA, E2F1, TNPO2,
SF3A2, NSD2, ADAMTS7, AC009336.19, MLLT1, HNRNPUL1, ESPL1, KHSRP, EHMT1, INTS1, KHDRBS1, DVL3, NECTIN2, EPN1, SETD1A, DCHS1, PRRC2A, MAZ, NT5DC2, LLGL1, SH3PXD2B, PRRC2B, ZNF219, HOXB8, KDM5C,
KIF26A, CSNK1E, ZNF703, NXN, MEX3D, U2AF2, ZC3H7B, CTB-50L17.10, KMT2B, PRPF8, PELP1, ZNF777, HOXB5, MCM3AP, DVL1, CIC, DBN1, PTOV1, STRN4, CBX2, HOXC4, CNOT3, URB1, INF2, PLXNB2,
TRRAP, RANGAP1, H2AX, MYBBP1A, MKI67, PRC1, SPINDOC, FZD2, HNRNPL, MBD3, NLGN2, POLE, ARHGEF11, CHERP, UBA1, THOP1, NUMA1, REXO1, NCOR2, TCOF1, FUS, SSRP1, SLC4A2, SCRIB, TICRR,
SMC1A, CEP170B, ATN1, SNAPC4, BCAR1, DDX11, ANKRD11, ZNF787, SYMPK, ZNF598, HNRNPU, CDC42BPB, HNRNPAB, ARHGAP35, YLPM1, SRRM2, PKD1P1, SRCAP, SENP3, SREBF2, CDH24, NEURL4, IQGAP3, AGRN, PHRF1,
ANKRD52, CKAP5, CDK16, RNF40, SMO, IRF2BP1, ZMYND19, TAOK2, AKT1S1, SCAF1, KIFC1, INCENP, BTBD2, WDR90, DCAF15, VAV2, FOXM1, TTYH3, PRR12, ABL1, PLXNA1, HES4, DHX37, NACC1, ZNF865,
CAD, CHTF18, TRIM28, ZBTB12, AP3D1, FBXL19, RCOR2, ZCCHC14, VANGL2, ATXN2L, SFPQ, TCF3, PTPRS, HNRNPA0, NELFB, KIF7, ZNF618, TMEM201, FOXC1, LMNB2, HOXB6, SMG5, ZNF282, ERF, ZNF205

Gene list: VACTERL association
